# leukoencephalopathy with variable cortical brain malformations and/or hydrocephalus

Organism: Homo sapiens
Source: Rat Genome Database disease ontology annotations
Evidence codes: IAGP association of genotype and phenotype

A lissencephaly characterized by hydrocephalus, seizures, severely delayed psychomotor development, and cobblestone changes in the cortex, more severe in the posterior region, and subcortical band heterotopia that has material basis in homozygous or compound heterozygous mutation in the LAMB1 gene on chromosome 7q31.1.

Genes annotated directly (1):
- LAMB1 (laminin subunit beta 1): IAGP from ClinVar; IAGP from OMIM; IAGP from ClinVar PMID:16199547; 3 more

Identifier: DOID:0112230
Synonyms: COBBLESTONE LISSENCEPHALY WITHOUT MUSCULAR OR OCULAR INVOLVEMENT; LAMB1-related condition; LIS5; lissencephaly 5
Parent terms: is a lissencephaly; is a autosomal recessive disease
